Organism: Homo sapiens
Source: Harmonizome dataset COSMIC Cell Line Gene Mutation Profiles
Set type: cell line
Association: gene-cell line associations by mutation of gene in cell line
Measurement: gene mutation by data aggregation

Genes (297):
AACS ABL1 ACKR1 ACSBG2 ACTRT2 ACY3 AFF1 AGTPBP1 ANGPTL3 ANK2 ANKRD24 APOD APOL5 ATP8A2 BCAP29 BCLAF1 BRSK2 CA12 CAMSAP3 CAPN9 CARD8 CASP3 CBFA2T3 CC2D2B CCDC88A
CDC25B CDH20 CDS1 CECR2 CEP128 CEP135 CEPT1 CHGB CHPF CHRM3 CHST9 CLCN1 CMYA5 CNGA2 CNOT12 CNTROB COA6 COL11A2 COL17A1 COL21A1 COL27A1 COQ8A CPNE7 CPSF2 CSNK1G1
CST1 CYP3A7 DBF4 DCAF15 DCHS1 DCHS2 DHPS DIS3L2 DISC1 DNAJC3 DZIP1L ECM2 EDNRA EEF2K ELFN2 ENTREP3 EPAS1 EPB41L4A EPC2 EPG5 EPHA10 EXO1 FAM219A FAM91A1 FAT3
FBLN7 FCGBP FFAR3 FHOD1 FIZ1 FLACC1 FLG FLG2 FLT1 FNDC3B FOXD4L1 FRG2B FRG2C FRMPD3 FRMPD4 FSIP2 FUBP1 GABRA4 GABRR3 GALNT13 GET4 GGA1 GLYCTK GMPS GPALPP1
GXYLT2 HCAR1 HELZ HIC2 HIGD2B HLA-C HNF1A HRAS HSF2BP HYOU1 ING1 IQCC IRF8 ISLR2 ITGAL ITGB4 ITPRID2 ITPRIPL2 JMJD1C KCNIP3 KCNJ3 KCNV1 KDM4C KIAA1549 KIAA1671
KIF1A KIF5C KRTAP19-4 LGR4 LIMK1 LOXHD1 LPO LRRIQ3 LRRTM3 MARCO MAST4 MED15 MEF2C MRRF MSANTD2 MTERF4 MTM1 MTSS1 MUC12 MUC17 MUC4 MUC5AC MUC5B MUC6 MXRA5
MYH7B MYL10 MYO1C MYO7A NADSYN1 NAP1L1 NEMF NF1 NFE2L3 NHSL1 NLGN2 NLRC4 NLRP9 NOL12 NRP1 NUBP1 NWD1 OBSCN OR14A2 OR1D2 OR1F1 OR2M3 OSCP1 OTUD4 PARD3B
PCDH10 PCLO PDC PDE4DIP PDLIM1 PEX1 PIEZO1 PIK3R1 PIK3R4 PKD1L2 PKN1 PLA2G4C PLA2G4E PLCB2 PLCD1 PLEKHG4 PLVAP PLXNB2 PLXND1 POLD3 POLE POLQ POLR3A PON1 PPM1F
PPP1R3D PPP3CC PRKAA1 PSG4 PTCH1 PTPRN RAB3B RAI2 RANBP2 RAP1GAP RAPSN RASAL2 RASGRF1 RASGRP4 RBM14 RBM28 RDH12 RER1 RHCG RHOT2 RLN2 RP1 RTN4RL2 RYR2 RYR3
SACK1F SDAD1 SEPTIN6 SETX SH3TC1 SHISA7 SIGLEC7 SIK3 SIPA1L1 SIRAL2 SLC16A1 SLIT1 SLIT2 SLMAP SORBS2 SORL1 SPATA21 SPATA7 SPTBN4 SRPK1 STAU1 STING1 STRBP SULF1 SVOPL
SYBU SYNE1 SYNE2 TCHH TGDS TGFBR3 TH THOC2 TICAM1 TMEM11 TMIGD2 TP53 TRIM16 TRIM40 TRPV1 TSPAN14 TTC7A TTLL9 TTN TUBB7P TUBG1 UGT2A1 USHBP1 USPL1 UTP23
VAV3 VRK2 VWF WASF2 WBP1L WIPF2 WNT11 XYLT1 YEATS2 ZFHX4 ZFPM1 ZNF202 ZNF217 ZNF234 ZNF37A ZNF436 ZNF532 ZNF599 ZNF8 ZNF839 ZNF91 ZPR1

Gene set: HS-578-T
